Organism: Homo sapiens
Source: GenCC gene-disease validity submissions

Genes (1):
- BMP4 (bone morphogenetic protein 4): definitive (autosomal dominant, ClinGen) PMID:9268572 PMID:9851982

Disease: BMP4-related ocular growth disorder
Identifier: MONDO:0100613
